Relations of Homo sapiens TCN2 in MSigDB transcription factor motif sets, through Pathway Commons

TCN2 has its expression controlled by HNF4A; NR2F2; NR3C1; SPI1.